Gene set: CAL29
Species: Homo sapiens
Database: Harmonizome dataset CCLE Cell Line Gene CNV Profiles
Description: cell line derived from urinary_tract (Cancer Cell Line Encyclopedia)
Set type: cell line
Association: gene-cell line associations by copy number variation of gene across cell lines
Measurement: copy number variation by microarray

High copy number (552):
CDK2AP2, CABP2, RPS6KB2, TMEM134, GPR152, CORO1B, PTPRCAP, CABP4, CARNS1, AIP, PITPNM1, PPP1CA, TBC1D10C, ALDH3B2, TBX10, GSTP1, ACY3, NDUFV1, DOC2GP, NUDT8, LOC100130987, KDM2A, GRK2, ANKRD13D, POLD4,
SSH3, CLCF1, SYT12, RAD9A, C11orf86, RHOD, PC, FAM185A, RELN, FBXL13, LRRC17, DNAJC2, SLC26A5, PMPCB, PSMC2, RPL19P12, NAPEPLD, ARMC10, DPY19L2P2, POLR2J3, CUX1, ALKBH4, MIR5090, POLR2J, MIR4467,
LRWD1, PRKRIP1, ORAI2, LOC100630923, SPDYE6, MIR4285, LOC100289561, SH2B2, SPDYE2B, SPDYE2, RASA4, MYL10, TRIM56, MUC12, MUC17, MIR4653, AP1S1, VGF, SERPINE1, NAT16, MOGAT3, FAM157A, IFT22, ZNHIT1, PLOD3,
FIS1, CLDN15, TLDC2, SAMHD1, AGFG2, ACHE, FBXO24, PCOLCE-AS1, PTCD1, SAP25, LRCH4, BUD31, MIR93, MIR25, ZNF789, MIR106B, MCM7, TRIP6, SLC12A9, SRRT, UFSP1, EPHB4, ZBED8L, ZNF394, ZKSCAN5,
CPSF4, ATP5MF-PTCD1, ATP5MF, AP4M1, MOSPD3, PCOLCE, TFR2, ACTL6B, PMS2P1, TAF6, SPDYE3, CNPY4, CYP3A43, SPACDR, MBLAC1, CYP3A7-CYP3A51P, GAL3ST4, MIR5692C2, TSC22D4, ZCWPW1, STAG3, MEPCE, MIR4658, ZNF655, TRAPPC14,
CYP3A4, LAMTOR4, CASTOR3P, PPP1R35, NYAP1, COPS6, TRIM4, GJC3, AZGP1P1, OR2AE1, AZGP1, PILRB, CYP3A7, PILRA, CYP3A5, GIGYF1, ZSCAN25, PVRIG, TMEM225B, GNB2, POP7, ZSCAN21, ZNF3, GPC2, ZKSCAN1,
WFDC8, MROH8, EPPIN-WFDC6, SPINT3, EPPIN, WFDC6, WFDC9, WFDC11, WFDC10A, ZSWIM1, SPATA25, NEURL2, WFDC3, DNTTIP1, UBE2C, ZSWIM3, WFDC13, WFDC10B, PCIF1, CTSA, PLTP, ACOT8, TNNC2, SNX21, DTX2P1-UPK3BP1-PMS2P11,
WFDC2, TECPR1, BRI3, PDAP1, ZAN, SRC, ARPC1B, ARPC1A, MYH16, LOC339568, MAFB, MMP9, EPO, CD40, SACK1D, PPP1R16B, SYS1-DBNDD2, DBNDD2, SYS1, TP53TG5, PIGT, SPINT4, DSN1, MAPRE1, NPTX2,
TMEM130, MIR3609, RBL1, DHX35, BAIAP2L1, MTCL2, PMS2P9, EBF2, RAB5IF, KPNA7, SLA2, TGIF2-RAB5IF, TGIF2, MYL9, NDRG3, ACTR5, SLC32A1, BPIFA2, MATN4, RBPJL, SDC4, LOC100287792, BPIFB6, BPIFB2, RPN2,
MIR3664, GHRH, MANBAL, BPIFB3, BPIFB4, LINC00489, NNAT, BLCAP, ZNF335, SLC35H1, CDH22, OCSTAMP, MKRN7P, ZNF334, ELMO2, ZNF663P, R3HDML, DNMT3B, OSER1, JPH2, OSER1-DT, SLC13A3, SLC2A10, TP53RK, BPIFA3,
BPIFA1, BPIFA4P, SMURF1, ARHGAP40, VSTM2L, ADIG, SLC12A5, TOMM34, STK4-DT, YWHAB, PABPC1L, TTI1, KIAA1755, RIMS4, KCNK15, CCN5, SLPI, BPI, BPIFB1, RPRD1B, CTNNBL1, LBP, TGM2, ADA, PKIG,
MIR3646, COL26A1, TTPAL, GDAP1L1, FITM2, SERINC3, HNF4A, LPIN3, EMILIN3, PLCG1, LINC01260, TRRAP, COMMD7, WFDC5, KCNS1, STK4, SUN5, NCOA5, WFDC12, L3MBTL1, SGK2, PI3, IFT52, SEMG2, SEMG1,
GTSF1L, MYBL2, SRSF6, LOC149950, C20orf203, CDK5RAP1, SNORA71C, SNORA71E, SNORA71A, SNORA71D, SNORA71B, SNORA60, SNHG11, SNHG17, AAR2, SHANK2-AS1, SNTA1, MIR4755, ZNF341, TSPYL3, PLAGL2, POFUT1, EIF2S2, TOP1, HNRNPCL1,
LOC649330, ACTL10, C20orf144, E2F1, NECAB3, CBFA2T2, LHFPL3-AS1, KMT2E-AS1, SRPK2, RALY, ROMO1, CHMP4B, KIF3B, RALGAPB, CHD6, EPB41L1, NORAD, SCAND1, NOL4L, ASXL1, SPAG4, CPNE1, RBM12, LINC01004, LHFPL3-AS2,
CNBD2, TOX2, KMT2E, MIR3616, HCK, TM9SF4, DLGAP4, CCM2L, FER1L4, ERGIC3, NFS1, RBM39, DEFB115, PXMP4, DEFB116, ORC5, XKR7, SACK1C, EIF6, MMP24, ZHX3, DEFB122, DEFB121, DEFB123, DEFB124,
LINC00028, REM1, GDF5, UQCC1, DEFB119, DEFB118, CEP250, PDRG1, PRAMEF2, PTPRD, MAP1LC3A, MIR644A, DYNLRB1, PROCR, EDEM2, PUS7, C20orf173, TP53INP2, HMGB3P1, MCTS2, HM13-AS1, MIR548O2, HM13, ACSS2, MIR499B,
MYH7B, MIR499A, GSS, MIR3193, ID1, SHANK2, SEPTIN14P20, TTLL9, ASIP, NCOA6, PHF20, DUSP15, FOXS1, MYLK2, PIGU, AHCY, TPX2, COX4I2, TRPC4AP, ITCH, GGT7, BCL2L1, LOC100131496, LOC81691, LINC00494,
NTSR1, CTTN, LINC01056, LINC00029, CSE1L, LINC00659, OGFR, MRGBP, COL9A3, TCFL5, DPH3P1, DIDO1, BHLHE23, PCMTD2, GID8, SLC17A9, ZFAS1, SNORD12C, SNORD12B, SNORD12, DDX27, ZNFX1, STAU1, HELZ2, HAR1B,
HAR1A, EYA2, ZMYND8, FADD, MIR548K, PPFIA1, MIR124-3, SOX18, C20orf204, RGS19, LKAAEAR1, NPBWR2, PPDPF, ZNF512B, PRPF6, SAMD10, UCKL1-AS1, NCOA3, TCEA2, PTK6, SRMS, FNDC11, MIR4326, ARFGAP1, PREX1,
MYT1, FLJ16779, EEF1A2, LOC63930, YTHDF1, CHRNA4, ANO1, GMEB2, MIR3196, NKAIN4, BIRC7, PSMA7, SS18L1, LSM14B, MTG2, ABHD16B, TPD52L2, MIR1914, UCKL1, MIR647, SLCO4A1-AS1, SLCO4A1, MIR941-1, MIR941-3, MIR941-2,
MIR941-4, DNAJC5, ZGPAT, COL20A1, MIR1257, MIR133A2, MIR1-1HG, CRMA, MIR1-1, KCNB1, UBE2V1, PEDS1, PEDS1-UBE2V1, ARFGEF2, HRH3, PTGIS, KCNQ2, ARFRP1, TNFRSF6B, SULF2, RTEL1-TNFRSF6B, RTEL1, STMN3, SPATA2, TRERNA1,
BCAS4, ADNP, DPM1, KCNG1, MOCS3, RNF114, SLC2A4RG, LIME1, MIR4758, FGF4, FGF3, RBBP8NL, RPS21, CABLES2, SLC9A8, SNAI1, MIR645, OSBPL2, ZBTB46, B4GALT5, GATA5, ADRM1, TAF4, LAMA5, PARD6B,
RIPOR3, MIR646HG

Low copy number (128):
LINC02903, DOCK4, LOC100507537, EOGT, LINC00701, MME, TOR4A, ZNF608, COTL1, ANK2, ANKRD20A1, CLCC1, REXO1L1P, NELL1, HLA-DQA1, DPH6-DT, GLDC, LY6D, LYNX1, MTVR2, MIR3614, COIL, SCPEP1, MIR454, SKA2,
DGKE, TRIM25, NOG, RNF126P1, AKAP1, MTMR4, SEPTIN4, PPM1E, C17orf67, RAD51C, CUEDC1, LOC440040, LGALS12, PLAAT4, PLAAT2, SPINDOC, ZFTA, RTN3, SLC25A18, MSX2P1, OR4D1, MIR4736, MIR142, MEN1, MAP4K2,
SLC22A11, SLC22A12, RASGRP2, NRXN2, DYNLL2, VEZF1, SRSF1, UBE2Q2P16, MCF2L, TEX14, TRIM37, TSPOAP1-AS1, SUPT4H1, ATL3, MARK2, RCOR2, OR4D2, MRPS23, SF1, PYGM, RPS6KA4, MIR1237, HSF5, BAD, GPR137,
PPP1R14B, ESRRA, PRDX5, CCDC88B, TRMT112, CATSPERZ, KCNK4, LPO, EPX, MKS1, TMLHE, RNF43, PLCB3, FKBP2, MPO, TSPOAP1, NAA40, MAPK10, COX8A, FLRT1, TRPT1, NUDT22, VEGFB, DNAJC4, CD300LG,
DUSP3, SOST, CFAP97D1, FLJ42102, DHX8, ETV4, MPP3, MEOX1, DHCR7, PLAAT3, FERMT3, OR4A47, GOLGA2P7, LOC440300, FAM86C1P, KRTAP5-7, ARHGAP24, OR4C12, OR4C13, STIP1, MACROD1, MIR2117, KRTAP5-10, KRTAP5-11, KRTAP5-8,
KRTAP5-9, NADSYN1, OR4C3
